Organism: Homo sapiens
Source: SMPDB, Enrichment Map gene sets

Genes (2):
- ATP4B (ATPase H+/K+ transporting subunit beta)
- ATP4A (ATPase H+/K+ transporting subunit alpha)

Pathway: Omeprazole Metabolism Pathway
Identifier: SMP0000613
